G protein-coupled receptor homodimeric complex (GO:0038038)
Mus musculus, miEAA, GO Annotations indirect mature

microRNAs (14):
- mmu-miR-105
- mmu-miR-149-5p
- mmu-miR-150-5p
- mmu-miR-291a-3p
- mmu-miR-294-3p
- mmu-miR-295-3p
- mmu-miR-302a-3p
- mmu-miR-302b-3p
- mmu-miR-302d-3p
- mmu-miR-3110-5p
- mmu-miR-5125
- mmu-miR-5127
- mmu-miR-743a-3p
- mmu-miR-743b-3p
